I-SMAD binding
Mus musculus, Gene Ontology annotations

Binding to an inhibitory SMAD signaling protein.

Identifier: GO:0070411
Parent terms: is a SMAD binding
Aspect: molecular function
Evidence codes: IBA biological aspect of ancestor; IDA direct assay; IEA electronic annotation; IPI physical interaction; ISO sequence orthology

Genes annotated directly (11):
- Fkbp1a (FK506 binding protein 1a): enables, ISO
- Ctnnb1 (catenin beta 1): enables, IEA; ISO
- Axin2 (axin 2): enables, IPI with Smad7 (has input Smad7) PMID:16601693; IBA; IEA
- Smad3 (SMAD family member 3): enables, IBA
- Smurf1 (SMAD specific E3 ubiquitin protein ligase 1): enables, ISO
- Tgfb1i1 (transforming growth factor beta 1 induced transcript 1): enables, ISO; IEA
- Axin1 (axin 1): enables, IDA (part of positive regulation of transforming growth factor beta receptor signaling pathway) PMID:16601693; IPI with Smad6 (has input Smad6) PMID:16601693; IPI with Smad7 (has input Smad7) PMID:16601693; IBA; 2 more
- Acvr1b (activin A receptor, type 1B): enables, IEA; ISO
- Tgfbr1 (transforming growth factor, beta receptor I): enables, IEA; ISO
- Smad5 (SMAD family member 5): enables, IBA
- Smad9 (SMAD family member 9): enables, IBA

Genes annotated directly: enables, IBA; IEA; ISO (5):
Smad1, Smad6, Smad2, Smad7, Smad4
